Purkinje myocyte development (GO:0003165)
Mus musculus, miEAA, GO Annotations indirect mature

microRNAs (4):
mmu-miR-124-3p mmu-miR-199a-5p mmu-miR-3067-5p mmu-miR-692
